NONMMUG042979
Mus musculus, miEAA, NPInter precursor

microRNAs (3):
- mmu-mir-208b
- mmu-mir-21a
- mmu-mir-223
